pericentriolar material
Homo sapiens, Harmonizome dataset GO Cellular Component Annotations 2015

A network of small fibers that surrounds the centrioles in cells; contains the microtubule nucleating activity of the centrosome. (Gene Ontology, GO_0000242)

Link: http://amigo.geneontology.org/amigo/term/GO:0000242
Set type: cellular component

Genes (16):
- AKAP9 (A-kinase anchoring protein 9)
- BBS4 (Bardet-Biedl syndrome 4)
- BBS9 (Bardet-Biedl syndrome 9)
- CDK5RAP2 (CDK5 regulatory subunit associated protein 2)
- HOOK3 (hook microtubule tethering protein 3)
- LCK (LCK proto-oncogene, Src family tyrosine kinase)
- NEDD1 (NEDD1 gamma-tubulin ring complex targeting factor)
- NEK1 (NIMA related kinase 1)
- PCM1 (pericentriolar material 1)
- PCNT (pericentrin)
- TCP1 (t-complex 1)
- TNKS (tankyrase)
- TNKS2 (tankyrase 2)
- TUBE1 (tubulin epsilon 1)
- TUBG1 (tubulin gamma 1)
- TUBG2 (tubulin gamma 2)
